Organism: Sus scrofa
Source: Gene Ontology annotations
Aspect: molecular function
Evidence codes: IEA electronic annotation

Genes annotated directly (1):
- GLMN (glomulin, FKBP associated protein): enables, IEA

GO term: hepatocyte growth factor receptor binding
Binding to an hepatocyte growth factor receptor.
Identifier: GO:0005171
Synonyms: HGF receptor binding
Parent terms: is a growth factor receptor binding
